# Guanidinoacetate Methyltransferase Deficiency (GAMT Deficiency)

Organism: Rattus norvegicus
Source: SMPDB, Enrichment Map gene sets
Note: members projected from human orthologs

Genes (19):
Arg1, Asl, Ass1, Ckb, Cps1, Dao, Eprs1, Gamt, Gatm, Glud1, Got1, Nos1, Oat, Otc, P4ha3, Prodh1, Pycr2, Rars2, Slc25a15

Identifier: SMP0000188
